GO term: ligand-modulated transcription factor activity
Species: Sus scrofa
Database: Gene Ontology annotations
Description: A DNA-binding transcription factor activity regulated by binding to a ligand and that modulates the transcription of specific genes and gene sets. Examples include the lac and trp repressors in E.coli and steroid hormone receptors.
Identifier: GO:0098531
Synonyms: direct ligand regulated sequence-specific DNA binding transcription factor activity; transcription factor activity, direct ligand regulated sequence-specific DNA binding
Parent terms: is a DNA-binding transcription factor activity
Child terms with annotated genes: nuclear receptor activity (57)
Aspect: molecular function
Evidence codes: IEA electronic annotation

Genes annotated directly (1):
- BACH1 (BTB domain and CNC homolog 1): enables, IEA

Further genes annotated to more specific terms (57):
PGR AHRR NR5A2 RARA PAQR7 PPARA RXRA NR2F1 ESRRG NR4A2 ABHD2 SREBF1 VDR RORA THRA NR6A1 RARB ESRRB NR1H3 OR51E2 NR3C1 NR2F2 RORB HNF4A RARG
AR NR2E3 ESR2 NR4A1 NR2F6 ARNT NR1H2 PAQR8 PPARD RORC PDE3A ESR1 AHR THRB NR4A3 RXRG NR1I3 PPARG NR3C2 NR1D1 POU5F1 NR1I2 NKX3-1 HNF4G NR1H4
NR1D2 NR2E1 RXRB NR2C1 NR5A1 ESRRA GPER1
